Relations of Homo sapiens ROR1 in MSigDB transcription factor motif sets, through Pathway Commons

ROR1 has its expression controlled by ALX1; CEBPA; E2F1; FOXD1; FOXF2; FOXO1; LEF1; MAZ; NF1; NKX2-1; PPARA; PTF1A; TCF3; TRAF4.